dihydrofolate reductase activity
Escherichia coli K-12, Gene Ontology annotations

Catalysis of the reaction: 5,6,7,8-tetrahydrofolate + NADP+ = 7,8-dihydrofolate + NADPH + H+.

Identifier: GO:0004146
Synonyms: dihydrofolate reduction
Parent terms: is a oxidoreductase activity, acting on the CH-NH group of donors, NAD or NADP as acceptor
Aspect: molecular function
Evidence codes: IBA biological aspect of ancestor; IDA direct assay; IEA electronic annotation; IMP mutant phenotype

Genes annotated directly (2):
- folM (dihydromonapterin reductase): enables, IDA PMID:14617668; IEA
- folA (dihydrofolate reductase): enables, IMP PMID:26147643; IDA PMID:46; IEA; IBA
